# reciprocal meiotic recombination

Organism: Aspergillus nidulans FGSC A4
Source: Gene Ontology annotations
Aspect: biological process
Evidence codes: IBA biological aspect of ancestor; IEA electronic annotation

The cell cycle process in which double strand breaks are formed and repaired through a single or double Holliday junction intermediate. This results in the equal exchange of genetic material between non-sister chromatids in a pair of homologous chromosomes. These reciprocal recombinant products ensure the proper segregation of homologous chromosomes during meiosis I and create genetic diversity.

Genes annotated directly (6):
- ANIA_00556 (MRX complex nuclease subunit): involved in, IEA
- ANIA_01237 (recombinase RAD51): involved in, IBA; IEA
- ANIA_01843 (putative GAJ protein): involved in, IBA; IEA
- ANIA_01928 (uncharacterized protein): involved in, IEA
- ANIA_05406 (DNA topoisomerase 2): involved in, IEA
- ANIA_09092 (uncharacterized protein): involved in, IBA; IEA

Genes annotated directly: involved in, IBA (4):
- ANIA_00855 (DEAD/DEAH box helicase)
- ANIA_06728 (uncharacterized protein)
- ANIA_08259 (putative meiosis-specific topoisomerase Spo11)
- ANIA_10677 (DNA-dependent ATPase RAD54)

Further genes annotated to more specific terms (12):
- ANIA_00598 (CENP-S family protein)
- ANIA_00957 (uncharacterized protein)
- ANIA_02973 (DEAD/DEAH box helicase)
- ANIA_03446 (putative TBP interacting domain protein)
- ANIA_03450 (serine/threonine protein kinase CDC7)
- ANIA_03619 (MRX complex DNA-binding subunit)
- ANIA_04752 (uncharacterized protein)
- ANIA_05514 (putative DEAD/DEAH box DNA helicase (Mer3))
- ANIA_06878 (uncharacterized protein)
- ANIA_08713 (ssDNA endodeoxyribonuclease RAD1)
- mus81
- skpA (SCF ubiquitin ligase subunit skpA)

Identifier: GO:0007131
Synonyms: gene conversion with reciprocal crossover
Parent terms: is a reciprocal homologous recombination; is a meiotic cell cycle process; part of meiosis I
Child terms with annotated genes: meiotic joint molecule formation (3); resolution of meiotic recombination intermediates (9); meiotic strand invasion involved in reciprocal meiotic recombination (1); meiotic DNA double-strand break formation involved in reciprocal meiotic recombination (1); regulation of meiotic DNA double-strand break formation involved in reciprocal meiotic recombination (1); double-strand break repair involved in meiotic recombination (4)
